# Acute cystitis

Organism: Homo sapiens
Source: DisGeNET, all sources
Class: Disease or Syndrome

Score below 0.1, mostly text-mined (6):
CXCR1 SERPINB2 TAC1 TACR1 TLR4 KRT20

UMLS: C0149523
